Organism: Candida albicans SC5314
Source: Candida Genome Database phenotype annotations

Genes whose perturbation gives this phenotype (3):
- FTH2 (Fth2p): null, homozygous diploid, classical genetics, abnormal thick biofilms with adhesive hyphal morphology PMID:33862618
- CCC1 (Ccc1p): null, homozygous diploid, classical genetics, abnormal thick biofilms with adhesive hyphal morphology PMID:33862618
- CCC2 (Cu(2+)-transporting P-type ATPase): null, homozygous diploid, classical genetics, abnormal thick biofilms with adhesive hyphal morphology PMID:33862618

Phenotype: morphology: abnormal
The size or shape of subcellular structures, cells, or multicellular structures.
